Organism: Drosophila melanogaster
Source: FlyBase gene groups

Members (4):
Trxr1, SelT, Trxr2, CG4511

Gene group: Thioredoxin reductases (TRXR)
Identifier: FBgg0001701
Parent terms: subgroup of Sulfur oxidoreductases, nad(p) as acceptor (OXRSNAD)
